Cell type: Red blood cell (erythrocyte), Bone marrow
Species: Homo sapiens
Database: CellMarker 2.0
Cell Ontology: CL:0000232
Papers: Extended flow cytometry characterization of normal bone marrow progenitor cells by simultaneous detection of aldehyde dehydrogenase and early hematopoietic antigens: implication for erythroid differentiation studies. BMC physiology 2008 (PMID 18510759) | N 6-methyladenosine mRNA marking promotes selective translation of regulons required for human erythropoiesis. Nature communications 2019 (PMID 31601799) | Extensive Remodeling of the Immune Microenvironment in B-cell Acute Lymphoblastic Leukemia. Cancer cell 2020 (PMID 32470390) | The Transition from Quiescent to Activated States in Human Hematopoietic Stem Cells Is Governed by Dynamic 3D Genome Reorganization. Cell stem cell 2020 (PMID 33242413) | Comprehensive phenotyping of erythropoiesis in human bone marrow: Evaluation of normal and ineffective erythropoiesis. American journal of hematology 2021 (PMID 34021930) | Dysregulated hematopoiesis in bone marrow marks severe COVID-59. Cell discovery 2021 (PMID 34349096) | Single-cell profiling of human bone marrow progenitors reveals mechanisms of failing erythropoiesis in Diamond-Blackfan anemia. Science translational medicine 2021 (PMID 34516827)
Tissue: Bone marrow
Condition: normal

Marker genes (16):
- ALAS2 (5'-aminolevulinate synthase 2): experiment (PMID 32470390)
- ALDH: experiment (PMID 18510759)
- CA1 (carbonic anhydrase 1): experiment (PMID 34349096)
- CD34 (CD34 molecule): experiment (PMID 34021930)
- CD36 (CD36 molecule (CD36 blood group)): experiment (PMID 34021930)
- ENG (endoglin): experiment (PMID 34516827)
- GYPA (glycophorin A (MNS blood group)): reported as CD235a, GPA; experiment (PMID 31601799, 33242413, 34516827)
- GYPC (glycophorin C (Gerbich blood group)): experiment (PMID 34516827)
- HBA1 (hemoglobin subunit alpha 1): experiment (PMID 32470390)
- HBA2 (hemoglobin subunit alpha 2): experiment (PMID 32470390)
- HBD (hemoglobin subunit delta): experiment (PMID 34349096)
- HBQ1 (hemoglobin subunit theta 1): experiment (PMID 32470390)
- KIT (KIT proto-oncogene, receptor tyrosine kinase): reported as CD117; experiment (PMID 34021930)
- RHCE (Rh blood group CcEe antigens): experiment (PMID 32470390)
- TFR2 (transferrin receptor 2): experiment (PMID 34516827)
- TFRC (transferrin receptor): reported as CD71; experiment (PMID 33242413, 34021930, 34516827)
